Organism: Mus musculus
Source: miEAA, GO Annotations indirect mature

microRNAs (8):
mmu-miR-149-5p mmu-miR-466d-5p mmu-miR-466i-5p mmu-miR-466k mmu-miR-466l-5p mmu-miR-466q mmu-miR-743a-3p mmu-miR-743b-3p

microRNA set: nicotinate-nucleotide adenylyltransferase activity (GO:0004515)
